Organism: Rattus norvegicus
Source: Rat Genome Database disease ontology annotations
Evidence codes: ISO sequence orthology

Genes annotated directly (1):
- Col11a2 (collagen type XI alpha 2 chain): ISO from OMIM; ISO from ClinVar PMID:10677296

Disease: fibrochondrogenesis 2
A fibrochondrogenesis that has material basis in homozygous or heterozygous mutation in the COL11A2 gene on chromosome 6p21.3.
Identifier: DOID:0080673
Synonyms: FBCG2
Parent terms: is a autosomal dominant disease; is a autosomal recessive disease; is a fibrochondrogenesis
